microRNA set: regulation of high-density lipoprotein particle assembly (GO:0090107)
Species: Homo sapiens
Database: miEAA, GO Annotations mature

microRNAs (1):
hsa-miR-144-3p
